Organism: Homo sapiens
Source: ChEA3 tissue library, brain
Content: genes co-expressed with the factor in samples of this tissue

Co-expressed genes (300):
ZBTB18, CHN2, TMEM151B, GABRA6, RELN, MTCL2, CBLN3, NXPH3, FAM131B, DAB2IP, NFIX, SEPTIN3, CHGB, SPHKAP, GRM4, CALN1, NRXN2, CDK5R1, THRA, SYT4, PRR35, SH3GL2, FSTL5, SPTB, KCND2,
PPP2R5B, NPTX1, CAMKK2, RP3-403A15.5, GABRD, SPTBN2, KCNC1, DOC2B, GRIN2C, CPLX2, ADCY1, NCAM1, STXBP1, TIAM1, ABLIM1, SPOCK2, SLC8A2, ATP6V1G2, GRAMD1B, SEZ6, SATB2, MDGA1, SHISA6, GNG13, NMNAT2,
DLG4, PVALB, KCNK9, GNAO1, SH3BP5, FAT2, NYAP1, SNAP91, PPFIA4, SAMD14, PKD1, IQSEC3, GOLGA7B, SLC22A31, TLE2, MCF2L, GRM1, SKI, KCTD2, SHISA8, CRY2, TNXB, ATP1A3, IL16, CSDC2,
CADM3, RNF112, LCN8, PLXNA4, WSCD2, EEF1A2, MTSS2, SPOCK1, KCNC3, SPPL2C, OBSCN, CLSTN3, TUBB4A, PLCXD3, MAPT, KLC2, TLE5, HECTD4, MAPK8IP3, DAO, GABBR1, ENO2, MMP24, SLC12A5, PDZD4,
KRT31, GDI1, SEMA3G, GNB1, NDRG4, NKAIN2, AVPR2, APBB1, MADD, SCAMP5, CDKN1B, STX1B, GAS7, CDH22, ADAM11, KLF9, HTR5A, PHYHIP, AP002530.2, SYNGR1, PDE1A, KIAA0513, GRK2, CPE, YPEL4,
SCRT1, KIF1A, TRIM2, CBX7, TEF, ALDOC, TMEM63C, TMCC2, TBR1, CAMK2B, CIC, KCNJ9, ATN1, ATP1A1, SHANK1, SYT2, TRIM3, BRSK1, JPH4, DIRAS2, TRMT9B, RUSC2, KIF3C, PRRT2, TSPAN9,
PPP1R9B, KCNK1, SRCIN1, MPPED1, CRTC1, RASGEF1C, LMAN1L, AJM1, MGAT3, PLK5, NSG2, AC072052.7, DACT1, LSAMP, MEF2D, TTBK1, PCP2, CA10, RP5-1187M17.10, RTN1, CLSTN1, FBXO41, GPR162, MAST1, NISCH,
CLCN4, GPRIN1, ARHGEF25, ABTB1, CKMT1B, ARHGEF33, KIF5C, GRID2IP, SCRN1, TSPYL4, RASGRF1, CA8, SPTAN1, CLVS2, NDFIP1, DUSP8, RAP1GAP2, CLIP2, SCN1B, PPP3CB, DIRAS1, CRTAM, PRKCE, AGAP2, HDAC5,
ANK3, PLCH2, LMTK3, ACAP3, ATP2B2, ITM2B, DNM3, BSN, TMEM178A, MINK1, HID1, RAB37, ARHGAP23, AC138969.4, ATP9A, ADGRL1, MPRIP, SLC6A17, ATP2A2, SLC32A1, PPFIA3, ABLIM3, RIMS4, OPCML, IQSEC2,
CRHR1, SNAP25, SV2A, B3GAT1, L1CAM, PIP4K2B, MAPK8IP2, KCNQ2, PSD2, KLC1, PIP5K1C, ZP2, PRRC2B, KCTD8, CADM4, SYBU, RAB6A, CEP170B, NDRG2, FAM168A, WNK2, CTIF, IRF2BP1, PPP3R1, CBFA2T3,
TLR9, CTNND2, CAMK4, SMARCA2, TUBB2A, ADAM22, BRSK2, RALGPS1, KIF1B, GGT7, DNAJB2, SBF1, HPCAL4, DNM1, CALB2, PSD3, CEP170, YWHAG, SEPTIN5, CACNA2D1, C14orf132, ACTL6B, BARHL2, CELSR3, PDIA2,
GPR12, SLA, GRID2, CLASP2, CAMTA2, NR1D1, KIFC2, CHRD, INPP5J, SFXN3, MAP3K10, DISP2, SYT13, SHF, RBFOX3, RAB26, LHFPL4, FBXO31, PTK2B, ITPR1, ABCA3, MAPKBP1, CNTNAP1, ZFYVE28, SNN

Transcription factor: BHLHE22 (basic helix-loop-helix family member e22)
